Organism: Saccharomyces cerevisiae S288C
Source: Alliance of Genome Resources disease annotations
Evidence codes: IEA electronic annotation

Associated genes (2):
- AAH1 (adenine deaminase): implicated via orthology, IEA based on Ada (Rno)
- VPS30 (beclin 1): marker via orthology, IEA based on Becn1 (Rno)

Disease: peritonitis
A gastrointestinal system disease that involves inflammation of the peritoneum resulting from perforation of the gastrointestinal tract, which produces immediate chemical inflammation followed shortly by infection from intestinal organisms. Peritonitis can also result from appendicitis, diverticulitis, strangulating intestinal obstruction, pancreatitis, pelvic inflammatory disease, mesenteric ischemia, intraperitoneal blood, barium, or peritoneo-systemic shunts, drains, and dialysis catheters in the peritoneal cavity. The symptoms include abdominal pain and tenderness, fever, fluid in the abdomen, nausea, vomiting and low urine output.
Identifier: DOID:8283
Synonyms: acute generalized peritonitis; primary bacterial peritonitis; primary peritonitis; Retractile mesenteritis; sclerosing mesenteritis; secondary peritonitis
Parent terms: is a Intraabdominal Infections; is a Peritoneal Diseases
